Organism: Drosophila melanogaster
Source: Alliance of Genome Resources disease annotations
Evidence codes: IEA electronic annotation

Associated genes (16):
- Bap55 (Brahma associated protein 55kD): marker via orthology, IEA based on Actl6a (Rno), Actl6b (Rno)
- Bhmt (Betaine-homocysteine S-methyltransferase): implicated via orthology, IEA based on MTR (Hsa)
- CG10621 (uncharacterized protein): implicated via orthology, IEA based on MTR (Hsa)
- CG14882 (uncharacterized protein): implicated via orthology, IEA based on MTRR (Hsa)
- CG7560 (uncharacterized protein): implicated via orthology, IEA based on MTHFR (Hsa)
- ci (cubitus interruptus): implicated via orthology, IEA based on GLI2 (Hsa) | marker via orthology, IEA based on GLI1 (Hsa)
- lz (lozenge): implicated via orthology, IEA based on Runx1 (Rno)
- opa (odd paired): implicated via orthology, IEA based on zic3 (Dre)
- ptc (patched): marker via orthology, IEA based on PTCH1 (Hsa)
- pug (pugilist): implicated via orthology, IEA based on MTHFD1 (Hsa)
- Rrp1 (Recombination repair protein 1): implicated via orthology, IEA based on APEX1 (Hsa)
- run (runt): implicated via orthology, IEA based on Runx1 (Rno)
- RunxA (Runt related A): implicated via orthology, IEA based on Runx1 (Rno)
- RunxB (Runt related B): implicated via orthology, IEA based on Runx1 (Rno)
- Sce (Sex combs extra): marker via orthology, IEA based on Rnf2 (Rno)
- Su(z)12 (Su(z)12): marker via orthology, IEA based on Suz12 (Rno)

Further genes annotated to more specific terms (5):
CG15923, CG4820, Glut1, N, Vang

Disease: spina bifida
A neural tube defect that is characterized by incomplete closing of the spine and membranes around the spinal cord during early development.
Identifier: DOID:0080016
Synonyms: cleft spine; open spine; rachischises; rachischisis; schistorrhachis; Spina Bifidas
Parent terms: is a neural tube defect
Child terms with annotated genes: myelomeningocele (1); meningocele (4)
